hsa-miR-3202
Homo sapiens, Harmonizome dataset TargetScan Predicted Conserved microRNA Targets

Link: http://www.targetscan.org/cgi-bin/targetscan/vert_70/targetscan.cgi?mirg=hsa-miR-3202
Set type: microRNA
Association: target gene-microRNA associations predicted using conserved miRNA seed sequences
Measurement: association by computational motif search

Genes (385):
STX16, TBC1D20, CCND1, ACSBG2, WIPF2, DEDD, TAOK2, UBE2R2, AP3B1, SAP30L, FHL3, SINHCAF, CLASP1, DACT3, PPARGC1B, SPEG, CEP85, ZYG11B, VANGL2, SETDB1, RARG, CCNDBP1, WHR1, NLK, NOVA1,
ZBTB33, IGF2BP2, PKHD1, GSK3A, GLYR1, PPIP5K1, C2CD2L, JUNB, DRD2, MLEC, ETV6, SEPTIN11, PTPRU, DPP3, MSRB1, NUDT11, DTD2, NTNG1, CALCRL, GSK3B, KCNE5, LHX6, CX3CL1, SSH2, SV2A,
ITGA3, CPD, PSME3IP1, MTHFR, NKIRAS2, KAT7, MED26, GRIN3A, EFNB1, FAM228A, ELMO1, CUX2, KDM6B, SOX7, ZNF783, SRCIN1, MELTF, PHLDB1, NGDN, CDK5R1, RAB14, SURF4, ANGEL1, AAMP, FBLIM1,
PSME3, PPM1H, DDX27, MBTPS2, EGFLAM, XPO5, ARNT, SPRED1, FGF12, MKLN1, POLDIP2, GPR173, PDE4A, MLLT11, ZNF664, SLC4A1, CERS5, ITPKA, EHD2, ZDHHC5, CELSR2, NIPAL4, PTPRN, SZRD1, OSBP2,
GDI1, PLXNA4, KIF1C, HS3ST4, RPH3AL, ZNF827, LMO4, PPP3R1, MYO1C, EML2-AS1, ALPK3, ENSA, SCAMP5, NCKIPSD, PRR13, FAM110D, KIF17, EIF4EBP2, KRT80, MANSC1, SUMO2, ZFYVE27, NALF2, LAYN, MARVELD1,
MNT, APLN, MIP, MLLT6, RUNX3, KIF24, BDH2, ZNF35, COQ8B, ADD2, PEX10, SESTD1, FKBP4, KAT6A, SRF, GNL1, TEAD3, MAG, XPO1, SPRTN, NDRG4, MATCAP1, LRATD1, SCRT2, RPL13A,
CBFA2T2, CD47, GAS7, KNCN, FBRS, KDM5C, JDP2, QKI, CPT1A, ARAP1, ANKS6, SELP, BAD, CYP4F22, MT3, KRTAP10-6, PIANP, WIPF3, ANKRD13B, FOXN3, SNX1, BCAM, ZNF24, SMG5, PLPP3,
SLC30A3, SFRP1, PEA15, ZBTB39, SRA1, CLTC, FUS, TBKBP1, ATP6V1A, CELF6, TLE5, UTY, CIRBP, STIP1, AQP4, TNIP1, DTX3, IGF2BP1, DDX5, HIC2, CIB2, PPP2R2A, HR, PANK2, CNNM2,
WNT1, ZHX3, IFNLR1, TBX6, PRADC1, STIM1, EOMES, GALNT4, TP53RK, DMWD, EFNB3, USP35, SLC38A7, POC1B-GALNT4, TIMM10, SGSH, RBM3, GJA5, LACC1, SHISA6, SIRPA, TMEM40, SIGMAR1, EIF4B, PSMB2,
EMX1, APH1A, PDK2, CACNA1E, ORAI1, SLC22A8, AMMECR1, DYRK1A, CACNG2, VAMP3, NRXN2, HMGXB3, RAB5B, CREBRF, CD2BP2, FAM174B, TOMM40, ADCY1, JAG2, MAPRE3, KPNA6, MICOS10, SRSF1, OLFML2A, SLC25A15,
EFNA3, STXBP4, ARFIP2, SHC1, KDM6A, MBD6, TXN2, ERGIC1, UBE2D3, KIRREL1, PTPRD, ATP2B2, SEZ6, SCNN1A, TOM1L2, BRSK1, SHB, SLC6A17, DCAF4, REPIN1, CSDC2, FOSL2, HOXB9, APBB2, CFL1,
KLF13, PIP4K2C, PPP1R12C, NFIX, BMPR2, SCMH1, SCGB3A1, CADM2, ATXN7L3, AAR2, SHISAL1, SNX27, LIMD2, SYP, TPBGL, GIGYF1, PPIL6, MAST3, TTL, ZNF385A, SLC6A6, RASL10B, BCL2L2, MIDN, TNRC6C,
DCTN5, ATP1B2, SLC28A3, STAG2, ZXDC, SAMD4B, HNRNPU, FJX1, SPTLC2, PFKFB4, TAOK3, PDE1B, SEMA7A, TFRC, NSD1, SAP30BP, NRARP, PAPPA, SLC25A22, LRRC10B, ANKRD52, ZMIZ1, RNF44, TSPAN9, IMPDH1,
PHF21A, CTNND1, RNF41, LAMC2, IER2, SYNGAP1, KLHDC3, ARHGDIA, AEBP2, KREMEN1, SEPTIN6, USP7, EEIG1, CYB561D1, PPP2R3A, SLC25A1, ALKBH5, NUMBL, ZDHHC9, RAP2C, TCF4, RAB22A, MARK2, CCM2L, LUZP1,
PRP4K, VAX1, AK1, GPC1, MYT1L, SRGAP3, ARID1B, HTR2C, CMTM4, RNF157, PRR14L, ATP2A2, SLC12A5, SSH1, ADAM12, MLLT1, WASF2, C11orf87, UBFD1, SKI, DCX, ARF3, BNC2, AKT2, NMT1,
PDGFRB, MYO5A, KCNA6, DUSP16, NDOR1, RBM8A, SYNCRIP, BMF, MAVS, NACC2
